# Ectopic testis

Organism: Homo sapiens
Source: Human Phenotype Ontology gene annotations

Localization of the testis in an anatomic location other than the scrotum.

Genes with this phenotype in their diseases (3):
- CWC27 (CWC27 spliceosome associated cyclophilin): metaphyseal chondrodysplasia-retinitis pigmentosa syndrome (OMIM:250410, 1/10)
- NAV3 (neuron navigator 3): neurodevelopmental disorder with poor or absent speech, dysmorphic facies, and behavioral abnormalities (OMIM:621182, 1/1)
- WT1 (WT1 transcription factor): nephrotic syndrome type 4 (OMIM:256370, 1/14)

Identifier: HP:6000460
Parent terms: is a Abnormal testis morphology
